Organism: Xenopus laevis
Source: Alliance of Genome Resources disease annotations
Evidence codes: IEA electronic annotation

Associated genes (2):
- hepacam.L (hepatic and glial cell adhesion molecule L homeolog): implicated via orthology, IEA based on HEPACAM (Hsa)
- hepacam.S (hepatic and glial cell adhesion molecule S homeolog): implicated via orthology, IEA based on HEPACAM (Hsa)

Disease: megalencephalic leukoencephalopathy with subcortical cysts 2A
A megalencephalic leukoencephalopathy with subcortical cysts characterized by infantile-onset macrocephaly and later onset of motor deterioration, with ataxia and spasticity, seizures, cognitive decline of variable severity, white matter abnormalities, including swelling of the cerebral white matter and subcortical cysts that has material basis in homozygous or compound heterozygous mutation in the HEPACAM gene on chromosome 11q24.
Identifier: DOID:0080318
Synonyms: MLC2A
Parent terms: is a autosomal recessive disease; is a megalencephalic leukoencephalopathy with subcortical cysts
